Mesenchymal stromal cell, Amniotic membrane
Homo sapiens, CellMarker 2.0

Cell Ontology: CL:2000061
Papers: Effects of human amniotic mesenchymal stromal cells on rabbit T-cell responses in a xenolymphocyte reaction assay. Experimental and clinical transplantation : official journal of the Middle East 2014 (PMID 24907728)
Tissue: Amniotic membrane
Condition: normal

Marker genes (4):
- ALCAM (activated leukocyte cell adhesion molecule): reported as CD166; experiment (PMID 24907728)
- THY1 (Thy-1 cell surface antigen): reported as CD90; experiment (PMID 24907728)
- NT5E (5'-nucleotidase ecto): reported as CD73; experiment (PMID 24907728)
- ENG (endoglin): experiment (PMID 24907728)
